Gene list: Halo nevi
Species: Homo sapiens
Database: Enrichr library Rare Diseases GeneRIF Gene Lists
Set type: genes associated with a disease
Resource: https://www.ncbi.nlm.nih.gov/gene/about-generif

Genes (170):
CTSD, BRAF, MTAP, GSTP1, LGALS9, SOX10, SKP2, CADM1, IFNAR1, TUBB3, SOX2, PAX4, APOD, MET, ETV6, XAF1, BNC2, PRKCA, LGALS3, TP73, CTNNB1, KIT, F2R, MYO5A, RBX1,
BCL2L1, RECK, MIRLET7C, PYCARD, HSPA5, EZR, AGER, FGFR3, NRP2, MIR222, HSPB8, GNAQ, CTSK, CEACAM5, NTRK3, PROM1, BAP1, IGFBP7, WT1, LDHA, CD34, PRAME, FAS, CEACAM1, RORC,
LRP8, CDKN1A, ADAM10, APAF1, PMEL, CDKN2A, UBE2C, PRKAR1A, MIR21, PDGFRA, TRPM1, S100P, VIM, CNR2, TEK, NID1, NODAL, CYP27B1, GNA11, EZH2, S100A6, IL22, PRKCB, XRCC3, SLC2A3,
GLB1, MX1, NTRK1, KRAS, PECAM1, ATP2B4, ASIP, KDR, MMP9, PHLDA1, VDR, HLA-DRB4, NES, CDH1, L1CAM, IL10, TERC, RORA, PRDM2, SNAI2, CYSLTR2, RAD50, PIK3CA, CDKN2B, DPP4,
IL26, FABP7, CDH2, LASP1, SPARC, IRF4, CMA1, HSPH1, MIR221, MIR155, IGFBP2, MIR211, BAK1, LAMP1, EGFR, XRCC6, CSPG4, CCND1, TERT, CXCL9, TWIST1, HLA-DRB1, BECN1, MIR145, CDC7,
MMP2, KRT5, MT1A, IGF2BP3, SOX4, ABCG2, S100A10, HRAS, BCL2, SLURP1, MIR4286, MITF, GJA1, PTGS2, ALK, CDKN1B, PTEN, VCAN, ATG5, VLDLR, SLC2A1, RB1, RELN, MC1R, FGF23,
HOXA1, AMACR, NCOA2, PIR, TPSAB1, H2AX, NRAS, NME1, SF3B1, MAP2, TP53, PAX3, CDK2, OCA2, DCT, MCL1, MIR125B1, MAP1LC3A, MKI67, AKAP9
